Organism: Homo sapiens
Source: miEAA, miRWalk GO mature

microRNAs (6):
hsa-miR-125b-5p, hsa-miR-373-3p, hsa-miR-484, hsa-miR-335-5p, hsa-let-7b-5p, hsa-miR-196a-5p

microRNA set: GO0017089 glycolipid transporter activity
